# Lung_Fontemaggi02_85genes

Organism: Homo sapiens
Source: GeneSigDB
Tissue: Lung
Study organism: Human
Platform: affy_HuGeneFL
Source paper: PMID 12213815, Table11

Table 1. Target genes modulated by p73alpha and p53 The data were derived from affymetrix chip analysis and show fold change of expression at the indicated time points for 85 genes (see Fig. 3).
The letter C indicates genes that were clustered together with the p73-only genes (10 genes  see ?Results?). The asterisks (p73*) indicates genes that were regulated by p73 and partially regulated by p53 (33 genes  Fig. 3A) but only once or twice above 2-fold. HIV  human immunodeficiency virus; MDR  multidrug resistance; PML  promyelocytic leukemia.

Genes (76):
CDKN1B RB1CC1 UCN PTPN3 PNRC1 ABCC1 TRIM32 MCM3AP TSPAN1 CTH MFAP3 STX6 IGFBP4 COL5A2 FEZ1 BLZF1 TCEAL1 N4BP2L2 JAG2 PRL ZNF175 ADAM17 TBL1X NAP1L3 CCNG2
IL4R CAMLG UBE2D1 LTBP1 PPP4R2 KLHL21 FKBP1B TNFRSF1B DUSP11 CLMN IDH2 SP110 DLG1 UBL3 DHFR DNAJC11 NRGN PTP4A3 LRIG1 PROCR AUH HIVEP1 SNRK MTDH TSPYL1
P2RX4 RBM4B S100A2 DCLRE1A GAB2 DHRS3 GRK5 CDKN1A SERPINA1 FEN1 IL7 ACTA2 CDC42EP2 PPL RNF19B GDF15 BMAL1 FXR1 DBP KCNJ4 MT1B INPP4A RAD17 SFN TP53I3
BAP1
